Set: Resolution Of Abasic Sites (AP Sites) R-HSA-73933
Species: Homo sapiens
Database: Enrichr library Reactome 2022
Set type: genes taking part in a curated pathway
Resource: https://reactome.org/download-data

Genes (38):
- RFC2 (replication factor C subunit 2)
- ADPRS (ADP-ribosylserine hydrolase)
- POLE2 (DNA polymerase epsilon 2, accessory subunit)
- LRIG3 (leucine rich repeats and immunoglobulin like domains 3)
- UNG (uracil DNA glycosylase)
- POLE4 (DNA polymerase epsilon 4, accessory subunit)
- POLE3 (DNA polymerase epsilon 3, accessory subunit)
- NEIL1 (nei like DNA glycosylase 1)
- POLR1A (RNA polymerase I subunit A)
- SLC19A1 (solute carrier family 19 member 1)
- PARP1 (poly(ADP-ribose) polymerase 1)
- POLR1B (RNA polymerase I subunit B)
- POLD3 (DNA polymerase delta 3, accessory subunit)
- POLD1 (DNA polymerase delta 1, catalytic subunit)
- PARP2 (poly(ADP-ribose) polymerase 2)
- RFC3 (replication factor C subunit 3)
- PCNA (proliferating cell nuclear antigen)
- POLE (DNA polymerase epsilon, catalytic subunit)
- MUTYH (mutY DNA glycosylase)
- RFC5 (replication factor C subunit 5)
- MPG (N-methylpurine DNA glycosylase)
- APEX1 (apurinic/apyrimidinic endodeoxyribonuclease 1)
- POLG2 (DNA polymerase gamma 2, accessory subunit)
- PNKP (polynucleotide kinase 3'-phosphatase)
- NEIL2 (nei like DNA glycosylase 2)
- NTHL1 (nth like DNA glycosylase 1)
- TDG (thymine DNA glycosylase)
- RFC4 (replication factor C subunit 4)
- FEN1 (flap structure-specific endonuclease 1)
- POLD4 (DNA polymerase delta 4, accessory subunit)
- OGG1 (8-oxoguanine DNA glycosylase)
- XRCC1 (X-ray repair cross complementing 1)
- SMUG1 (single-strand-selective monofunctional uracil-DNA glycosylase 1)
- PARG (poly(ADP-ribose) glycohydrolase)
- LRIG1 (leucine rich repeats and immunoglobulin like domains 1)
- MBD4 (methyl-CpG binding domain 4, DNA glycosylase)
- POLD2 (DNA polymerase delta 2, accessory subunit)
- RPA3 (replication protein A3)
